telethonin binding
Gallus gallus, Gene Ontology annotations

Binding to telethonin, a protein found in the Z disc of striated muscle and which is a substrate of the titin kinase.

Identifier: GO:0031433
Parent terms: is a cytoskeletal protein binding
Aspect: molecular function
Evidence codes: IEA electronic annotation

Genes annotated directly: enables, IEA (5):
- A0A8V0ZUU8
- BMP10 (bone morphogenetic protein 10)
- CSRP3 (cysteine and glycine rich protein 3)
- KCNE1 (potassium voltage-gated channel subfamily E regulatory subunit 1)
- MYOZ2 (myozenin 2)
